Patent Ductus Venosus
Mus musculus, Rat Genome Database disease ontology annotations

Identifier: DOID:9008616
Synonyms: CONGENITAL PORTOSYSTEMIC SHUNT; Portosystemic Venous Shunt, Congenital
Parent terms: is a Vascular Malformations
Evidence codes: IGI genetic interaction; ISO sequence orthology

Genes annotated directly (2):
- Ahr (aryl-hydrocarbon receptor): ISO from CTD PMID:36029422
- Cyp2e1 (cytochrome P450, family 2, subfamily e, polypeptide 1): IGI PMID:24924401
